cerebellar cortex morphogenesis
Rattus norvegicus, Gene Ontology annotations

The process in which the anatomical structure of the cranial nerves are generated and organized. The cerebellar cortex is a thin mantle of gray matter that covers the surface of each cerebral hemisphere. It has a characteristic morphology with convolutions (gyri) and crevices (sulci) that have specific functions. Six layers of nerve cells and the nerve pathways that connect them comprise the cerebellar cortex. Together, these regions are responsible for the processes of conscious thought, perception, emotion and memory as well as advanced motor function.

Identifier: GO:0021696
Parent terms: is a anatomical structure morphogenesis; part of cerebellum morphogenesis; part of cerebellar cortex development
Child terms with annotated genes: cerebellar granular layer morphogenesis (15); cerebellar molecular layer morphogenesis (2); cerebellar Purkinje cell layer morphogenesis (25); cerebellar cortex formation (36); cerebellar cortex structural organization (3)
Aspect: biological process
Evidence codes: IBA biological aspect of ancestor; IEA electronic annotation; ISO sequence orthology

Genes annotated directly (2):
- Trnp1 (TMF1-regulated nuclear protein 1): involved in, IBA; IEA; ISO
- Tuba1a (tubulin, alpha 1A): involved in, ISO

Genes annotated directly: acts upstream of or within, ISO (7):
- Comt (catechol-O-methyltransferase)
- Gli1 (GLI family zinc finger 1)
- Gli2 (GLI family zinc finger 2)
- Nfix (nuclear factor I X)
- Pcnt (pericentrin)
- Rfx4 (regulatory factor X4)
- Smo (smoothened, frizzled class receptor)

Further genes annotated to more specific terms (41):
- Agtpbp1 (ATP/GTP binding carboxypeptidase 1)
- Atp2b2 (ATPase plasma membrane Ca2+ transporting 2)
- Atp7a (ATPase copper transporting alpha)
- Atxn2 (ataxin 2)
- Cacna1a (calcium voltage-gated channel subunit alpha1 A)
- Cbln1 (cerebellin 1 precursor)
- Ccdc134 (coiled-coil domain containing 134)
- Cdk5 (cyclin-dependent kinase 5)
- Cend1 (cell cycle exit and neuronal differentiation 1)
- Cntnap2 (contactin associated protein 2)
- Coq8b (coenzyme Q8B)
- Dll1 (delta like canonical Notch ligand 1)
- Faim2 (Fas apoptotic inhibitory molecule 2)
- Foxp2 (forkhead box P2)
- Gba1 (glucosylceramidase beta 1)
- Grid2 (glutamate ionotropic receptor delta type subunit 2)
- Herc1 (HECT and RLD domain containing E3 ubiquitin protein ligase family member 1)
- Kif14 (kinesin family member 14)
- Kndc1 (kinase non-catalytic C-lobe domain containing 1)
- Ldb1 (LIM domain binding 1)
- Lhx1 (LIM homeobox 1)
- Lhx5 (LIM homeobox 5)
- Map2k1 (mitogen activated protein kinase kinase 1)
- Mtpn (myotrophin)
- Nrxn1 (neurexin 1)
- Ophn1 (oligophrenin 1)
- Prox1 (prospero homeobox 1)
- Psap (prosaposin)
- Ptpn11 (protein tyrosine phosphatase, non-receptor type 11)
- Rora (RAR-related orphan receptor A)
- Serpine2 (serpin family E member 2)
- Skor2 (SKI family transcriptional corepressor 2)
- Slc25a46 (solute carrier family 25, member 46)
- Top2a (DNA topoisomerase II alpha)
- Ttc21b (tetratricopeptide repeat domain 21B)
- Ttll1 (TTL family tubulin polyglutamylase complex subunit L1)
- Ulk1 (unc-51 like autophagy activating kinase 1)
- Usp9x (ubiquitin specific peptidase 9, X-linked)
- Whrn (whirlin)
- Wnt7a (Wnt family member 7A)
- Zfp365 (zinc finger protein 365)
